hesperetin
Homo sapiens, DrugCentral

Targets (7):
- CA12 (carbonic anhydrase 12): pKi 6.34; enzyme
- CA4 (carbonic anhydrase 4): pKi 6.99; enzyme
- CA7 (carbonic anhydrase 7): pKi 8.48; enzyme
- CYP1B1 (cytochrome P450 family 1 subfamily B member 1): pIC50 6.29; enzyme
- DPP4 (dipeptidyl peptidase 4): pIC50 6.55; enzyme
- GSK3B (glycogen synthase kinase 3 beta): pIC50 4.57; kinase
- KDM1A (lysine demethylase 1A): pIC50 4.1; enzyme
